Organism: Mus musculus
Source: MSigDB 2026.2.Mm, GO biological process

Members (17):
- Adam8 (a disintegrin and metallopeptidase domain 8)
- Cd177 (CD177 antigen)
- Cd99l2 (CD99 antigen-like 2)
- Fut7 (fucosyltransferase 7)
- Il1r1 (interleukin 1 receptor, type I)
- Jaml (junction adhesion molecule like)
- Lypd10 (Ly6/PLAUR domain containing 10)
- Lypd11 (Ly6/PLAUR domain containing 11)
- Mdk (midkine)
- Pawr (pro-apoptotic WT1 regulator)
- Pecam1 (platelet/endothelial cell adhesion molecule 1)
- Prtn3 (proteinase 3)
- Ptger3 (prostaglandin E receptor 3 (subtype EP3))
- Ptger4 (prostaglandin E receptor 4 (subtype EP4))
- Ripor2 (RHO family interacting cell polarization regulator 2)
- Trem1 (triggering receptor expressed on myeloid cells 1)
- Trem3 (triggering receptor expressed on myeloid cells 3)

Gene set: GOBP_NEUTROPHIL_EXTRAVASATION
neutrophil extravasation
Exact source: GO:0072672
